Gene list: hypopituitarism
Species: Homo sapiens
Database: Harmonizome dataset GAD Gene-Disease Associations
Description: Diminution or cessation of secretion of one or more hormones from the anterior pituitary gland (including LH; FOLLICLE STIMULATING HORMONE; SOMATOTROPIN; and CORTICOTROPIN). This may result from surgical or radiation ablation, non-secretory PITUITARY NEOPLASMS, metastatic tumors, infarction, PITUITARY APOPLEXY, infiltrative or granulomatous processes, and other conditions.. A condition of diminution or cessation of secretion of one or more hormones from the anterior pituitary gland. This may result from surgical or radiation ablation, non-secretory pituitary neoplasms, metastatic tumors, infarction, pituitary apoplexy, infiltrative or granulomatous processes, and other conditions. (Experimental Factor Ontology, EFO_0001380)
Set type: disease
Association: gene-disease associations curated from genetic association studies
Measurement: genetic association by data aggregation from genome-wide association and other genetic association studies

Genes (1):
PROP1
